Phenotype: decreased pons size
Species: Mus musculus
Database: Mouse Genome Informatics, Mammalian Phenotype annotations of single-gene genotypes
Description: decreased size of or number of the nerve fibers in the pons
Identifier: MP:0020533
Synonyms: reduced pons size; small pons
Parent terms: is a abnormal pons size

Genes whose perturbation gives this phenotype (2):
- Cacna2d2 (calcium channel, voltage-dependent, alpha 2/delta subunit 2): Cacna2d2<du>/Cacna2d2<du> PMID:4177347
- Hgs (HGF-regulated tyrosine kinase substrate): Hgs<tn>/Hgs<tn> PMID:6024256
